# UC-K12-13 iModulon

Organism: Escherichia coli K-12 MG1655
Source: iModulonDB, dataset modulome
Method: independent component analysis of an RNA expression compendium
Expression variance explained: 0.19%

Member genes:
- borD (b0557): DLP12 prophage; prophage lipoprotein BorD [Function unknown]
- pqqL (b1494): putative zinc peptidase [Function unknown]
- yddB (b1495): putative TonB-dependent receptor [Inorganic ion transport and metabolism]
- yddA (b1496): ABC transporter family protein YddA [Inorganic ion transport and metabolism]

Function: Unknown
Category: Unknown
